GO term: NuA4 histone acetyltransferase complex
Species: Candida albicans SC5314
Database: Gene Ontology annotations
Description: A complex having histone acetylase activity on chromatin, as well as ATPase, DNA helicase and structural DNA binding activities. The complex is thought to be involved in double-strand DNA break repair. Subunits of the human complex include HTATIP/TIP60, TRRAP, RUVBL1, BUVBL2, beta-actin and BAF53/ACTL6A. In yeast, the complex has 13 subunits, including the catalytic subunit Esa1 (homologous to human Tip60).
Identifier: GO:0035267
Synonyms: TIP60 histone acetylase complex; TIP60 histone acetyltransferase complex
Parent terms: is a H4/H2A histone acetyltransferase complex
Aspect: cellular component
Evidence codes: IBA biological aspect of ancestor; IDA direct assay

Genes annotated directly (12):
- YAF9 (Yaf9p): part of, IDA PMID:18685084; IBA
- EAF3 (Eaf3p): part of, IDA PMID:18685084; IBA
- VID21 (Vid21p): part of, IDA PMID:18685084; IBA
- TRA1 (histone acetyltransferase): part of, IDA PMID:18685084; IBA
- EAF7 (Eaf7p): part of, IDA PMID:18685084; IBA
- EPL1 (Epl1p): part of, IDA PMID:18685084; IBA
- ESA1 (NuA4 histone acetyltransferase complex catalytic subunit): part of, IDA PMID:18685084
- EAF6 (Eaf6p): part of, IDA PMID:18685084; IBA
- SWC4 (Swc4p): part of, IDA PMID:18685084; IBA
- ACT1 (actin): part of, IDA PMID:18685084
- NBN1 (histone acetyltransferase): part of, IDA PMID:18685084; IBA
- ARP4 (Arp4p): part of, IDA PMID:18685084; IBA

Genes annotated directly: part of, IBA (4):
CAALFM_C703620CA RVB1 RVB2 SAS2
